Kingella kingae: curated Gene Ontology annotations
Source: UniProt-GOA
Evidence codes: EXP inferred from experiment; IDA direct assay; IMP mutant phenotype

ACP-dependent peptidyl-lysine N6-myristoyltransferase activity (molecular function, GO:0140769)
- rtxC (Protein-lysine myristoyltransferase RtxC): enables, EXP PMID:32461253

cholesterol binding (molecular function, GO:0015485)
- rtxA (Cytolysin RtxA): enables, IDA PMID:30405113

monoatomic cation channel activity (molecular function, GO:0005261)
- rtxA: enables, IDA PMID:30405113; enables, IDA PMID:25858109

peptidyl-lysine N6-myristoyltransferase activity (molecular function, GO:0018030)
- rtxC: enables, IDA (has input UniProtKB:A1YKW7; directly negatively regulates cytolysis in another organism) PMID:32461253; enables, IDA (has input UniProtKB:A1YKW7; directly positively regulates cytolysis) PMID:30405113

pore-forming activity (molecular function, GO:0140911)
- rtxA: enables, IDA PMID:25858109; enables, IDA PMID:30405113

toxin activity (molecular function, GO:0090729)
- rtxA: enables, IMP PMID:24664507

extracellular region (cellular component, GO:0005576)
- rtxA: located in, EXP PMID:21443941

host cell membrane (cellular component, GO:0033644)
- rtxA: is active in, IDA PMID:30405113; is active in, IDA PMID:25858109

host cell plasma membrane (cellular component, GO:0020002)
- rtxA: located in, EXP PMID:25858109; located in, EXP PMID:33260488; located in, EXP PMID:30405113
